GO term: AP-4 adaptor complex
Species: Homo sapiens
Database: Gene Ontology annotations
Description: An AP-type membrane coat adaptor complex that consists of beta4, epsilon, mu4 and sigma4 subunits and is found associated with membranes in the trans-Golgi network; it is not clear whether AP-4 forms clathrin coats in vivo.
Identifier: GO:0030124
Parent terms: is a AP-type membrane coat adaptor complex
Aspect: cellular component
Evidence codes: IBA biological aspect of ancestor; IDA direct assay; IEA electronic annotation; NAS non-traceable author statement

Genes annotated directly (4):
- AP4B1 (adaptor related protein complex 4 subunit beta 1): part of, IDA PMID:10066790; NAS PMID:10436028
- AP4E1 (adaptor related protein complex 4 subunit epsilon 1): part of, IDA PMID:10066790; NAS PMID:10436028; IEA; IBA
- AP4M1 (adaptor related protein complex 4 subunit mu 1): part of, IDA PMID:10066790; NAS PMID:10436028; IDA PMID:11802162; IDA PMID:29180427; 1 more
- AP4S1 (adaptor related protein complex 4 subunit sigma 1): part of, IDA PMID:10066790; NAS PMID:10436028
